MMP16 (Homo sapiens): relations recorded in MSigDB transcription factor motif sets

MMP16 has its expression controlled by FOXF2; GATA1; HNF4A; HSF1; LEF1; POU3F2; TCF3; ZEB1.